CWC25 (Homo sapiens): relations recorded in MSigDB transcription factor motif sets

CWC25 has its expression controlled by CREB1; ELK1; GABPA; GABPB1; GABPB2.